Organism: Mus musculus
Source: TransmiR v3, ChIP-seq

Level 1: binding at a predicted promoter (115):
mmu-let-7b, mmu-let-7c-2, mmu-mir-107, mmu-mir-1191b, mmu-mir-12180, mmu-mir-12181, mmu-mir-12186, mmu-mir-12187, mmu-mir-12191, mmu-mir-12192, mmu-mir-12193, mmu-mir-12194, mmu-mir-12197, mmu-mir-12201, mmu-mir-12206, mmu-mir-125b-2, mmu-mir-129-2, mmu-mir-152, mmu-mir-191, mmu-mir-1932, mmu-mir-1936, mmu-mir-194-1, mmu-mir-1942, mmu-mir-1945, mmu-mir-1946b,
mmu-mir-1956, mmu-mir-1968, mmu-mir-1970b, mmu-mir-1970c, mmu-mir-204, mmu-mir-215, mmu-mir-219a-1, mmu-mir-21a, mmu-mir-21c, mmu-mir-26a-2, mmu-mir-26b, mmu-mir-28a, mmu-mir-3065, mmu-mir-3067, mmu-mir-3069, mmu-mir-3076, mmu-mir-3081, mmu-mir-3086, mmu-mir-3089, mmu-mir-3093, mmu-mir-3109, mmu-mir-32, mmu-mir-338, mmu-mir-342, mmu-mir-3473d,
mmu-mir-365-2, mmu-mir-3968, mmu-mir-425, mmu-mir-497b, mmu-mir-5104b, mmu-mir-5106, mmu-mir-5113, mmu-mir-5118, mmu-mir-5119, mmu-mir-5129, mmu-mir-546, mmu-mir-5615-1, mmu-mir-5624, mmu-mir-5627, mmu-mir-6236, mmu-mir-6347, mmu-mir-6369, mmu-mir-6391, mmu-mir-6394, mmu-mir-670, mmu-mir-6769b, mmu-mir-688, mmu-mir-6921, mmu-mir-6922, mmu-mir-6929,
mmu-mir-6930, mmu-mir-6934, mmu-mir-695, mmu-mir-6955, mmu-mir-6977, mmu-mir-6990, mmu-mir-6994, mmu-mir-6996, mmu-mir-7004, mmu-mir-7005, mmu-mir-701, mmu-mir-7011, mmu-mir-7012, mmu-mir-702, mmu-mir-7021, mmu-mir-7025, mmu-mir-7034, mmu-mir-7036a, mmu-mir-7059, mmu-mir-7063, mmu-mir-7064, mmu-mir-7065, mmu-mir-7072, mmu-mir-7073, mmu-mir-7077,
mmu-mir-7078, mmu-mir-708, mmu-mir-7216, mmu-mir-7235, mmu-mir-760, mmu-mir-7671, mmu-mir-7b, mmu-mir-8091, mmu-mir-8096, mmu-mir-8105, mmu-mir-8111, mmu-mir-8120, mmu-mir-9-1, mmu-mir-9-3, mmu-mir-9769

Level 2: binding at a promoter supported by high-throughput data (189):
mmu-let-7a-1, mmu-let-7d, mmu-let-7f-1, mmu-let-7g, mmu-let-7i, mmu-mir-101b, mmu-mir-103-1, mmu-mir-103-2, mmu-mir-106b, mmu-mir-128-1, mmu-mir-1291, mmu-mir-1306, mmu-mir-147, mmu-mir-148a, mmu-mir-151, mmu-mir-15a, mmu-mir-15b, mmu-mir-16-1, mmu-mir-16-2, mmu-mir-1843a, mmu-mir-1843b, mmu-mir-186, mmu-mir-1893, mmu-mir-1894, mmu-mir-1898,
mmu-mir-1903, mmu-mir-1927, mmu-mir-1929, mmu-mir-1930, mmu-mir-1931, mmu-mir-1934, mmu-mir-1938, mmu-mir-1947, mmu-mir-1950, mmu-mir-1960, mmu-mir-1962, mmu-mir-1966, mmu-mir-1967, mmu-mir-1982, mmu-mir-207, mmu-mir-219c, mmu-mir-25, mmu-mir-29b-2, mmu-mir-29c, mmu-mir-3057, mmu-mir-3061, mmu-mir-3064, mmu-mir-3066, mmu-mir-3068, mmu-mir-3077,
mmu-mir-3084-1, mmu-mir-3084-2, mmu-mir-3091, mmu-mir-3094, mmu-mir-3095, mmu-mir-3098, mmu-mir-30a, mmu-mir-30c-1, mmu-mir-30c-2, mmu-mir-30d, mmu-mir-30e, mmu-mir-31, mmu-mir-3103, mmu-mir-320, mmu-mir-33, mmu-mir-339, mmu-mir-3473e, mmu-mir-3473g, mmu-mir-3474, mmu-mir-34b, mmu-mir-34c, mmu-mir-350, mmu-mir-3535, mmu-mir-3618, mmu-mir-423,
mmu-mir-491, mmu-mir-5121, mmu-mir-5122, mmu-mir-5125, mmu-mir-5128, mmu-mir-5131, mmu-mir-5133, mmu-mir-5134, mmu-mir-5618, mmu-mir-5619, mmu-mir-5621, mmu-mir-5710, mmu-mir-574, mmu-mir-598, mmu-mir-6345, mmu-mir-6359, mmu-mir-6371, mmu-mir-6399, mmu-mir-6400, mmu-mir-6418, mmu-mir-677, mmu-mir-686, mmu-mir-6898, mmu-mir-6900, mmu-mir-6902,
mmu-mir-6904, mmu-mir-6905, mmu-mir-6911, mmu-mir-6912, mmu-mir-6913, mmu-mir-692-1, mmu-mir-6920, mmu-mir-6928, mmu-mir-693, mmu-mir-6932, mmu-mir-6942, mmu-mir-6946, mmu-mir-6948, mmu-mir-6951, mmu-mir-6952, mmu-mir-6953, mmu-mir-6958, mmu-mir-6959, mmu-mir-6965, mmu-mir-6966, mmu-mir-6967-1, mmu-mir-6968, mmu-mir-697, mmu-mir-6975, mmu-mir-6978,
mmu-mir-6979, mmu-mir-6984, mmu-mir-6986, mmu-mir-6997, mmu-mir-6998, mmu-mir-7006, mmu-mir-7009, mmu-mir-7015, mmu-mir-7016, mmu-mir-7017, mmu-mir-7019, mmu-mir-7024, mmu-mir-7026, mmu-mir-7027, mmu-mir-7028, mmu-mir-7029, mmu-mir-7031, mmu-mir-7033, mmu-mir-7036b, mmu-mir-7042, mmu-mir-7045, mmu-mir-7049, mmu-mir-7051, mmu-mir-7054, mmu-mir-7067,
mmu-mir-7068, mmu-mir-7069, mmu-mir-7075, mmu-mir-7079, mmu-mir-7082, mmu-mir-7083, mmu-mir-7084, mmu-mir-709, mmu-mir-7090, mmu-mir-719, mmu-mir-7214, mmu-mir-7219, mmu-mir-7227, mmu-mir-7237, mmu-mir-761, mmu-mir-7647, mmu-mir-7648, mmu-mir-7650, mmu-mir-7652, mmu-mir-7654, mmu-mir-7655, mmu-mir-7659, mmu-mir-7663, mmu-mir-7665, mmu-mir-7666,
mmu-mir-7667, mmu-mir-7670, mmu-mir-7675, mmu-mir-7682, mmu-mir-7a-1, mmu-mir-8090, mmu-mir-8092, mmu-mir-8093, mmu-mir-8094, mmu-mir-8097, mmu-mir-8106, mmu-mir-8112, mmu-mir-877, mmu-mir-93

Transcription factor: Taf7l (TATA-box binding protein associated factor 7 like)
